cytosol (part 3 of 4)
Schizosaccharomyces pombe, Gene Ontology annotations

The part of the cytoplasm that does not contain organelles but which does contain other particulate matter, such as protein complexes.

Identifier: GO:0005829
Parent terms: is a cellular anatomical structure; part of cytoplasm
Child terms with annotated genes: phosphopyruvate hydratase complex (2); chaperonin-containing T-complex (8); 6-phosphofructokinase complex (1); ribonucleoside-diphosphate reductase complex (2); 3-isopropylmalate dehydratase complex (1); cytosolic ribosome (145); TSC1-TSC2 complex (3); ER membrane insertion complex (3); Las1 complex (4); sulfurtransferase complex (9)
Aspect: cellular component
Evidence codes: EXP inferred from experiment; HDA high-throughput direct assay; IBA biological aspect of ancestor; IC inferred by curator; IDA direct assay; IEA electronic annotation; IGI genetic interaction; IPI physical interaction; ISO sequence orthology; ISS sequence or structural similarity; NAS non-traceable author statement; TAS traceable author statement

Genes annotated directly, continued:
- spt8 (SAGA complex subunit Spt8): is active in, HDA PMID:16823372
- SPOM_SPBC800.12C: is active in, HDA PMID:16823372
- ifs1: is active in, HDA PMID:16823372
- mug93 (TPR repeat-containing protein): is active in, HDA PMID:16823372
- psi1: is active in, HDA PMID:16823372; IBA
- SPOM_SPCC1494.01 (Fe/ascorbate oxidoreductase family protein): is active in, HDA PMID:16823372
- cao2: is active in, HDA PMID:16823372
- scr1: is active in, HDA PMID:16823372
- yfh7: is active in, HDA PMID:16823372
- ltv1: is active in, HDA PMID:16823372; IBA
- tor1: is active in, HDA PMID:16823372
- ste7: is active in, HDA PMID:16823372
- dbs2: is active in, HDA PMID:16823372
- rpc11: is active in, HDA PMID:16823372
- rib7: is active in, HDA PMID:16823372
- SPOM_SPAC13C5.05C (N-acetylglucosamine-phosphate mutase): is active in, HDA PMID:16823372
- SPOM_SPAC4H3.01: is active in, HDA PMID:16823372; IBA | located in, IEA
- rps1902: is active in, HDA PMID:16823372
- SPOM_SPCC965.14C: is active in, HDA PMID:16823372
- urg1: is active in, HDA PMID:16823372
- ppk31: is active in, HDA PMID:16823372
- mis4: is active in, HDA PMID:16823372
- set11: is active in, HDA PMID:16823372; IBA
- ppk25: is active in, HDA PMID:16823372
- crs1: is active in, HDA PMID:16823372
- SPOM_SPCC4F11.03C: is active in, HDA PMID:16823372
- SPOM_SPCC777.02: is active in, HDA PMID:16823372
- snz1: is active in, HDA PMID:16823372; IBA
- SPOM_SPCC18.17C: is active in, HDA PMID:16823372
- csn5: is active in, HDA PMID:16823372
- csn1: is active in, HDA PMID:16823372
- SPOM_SPCC285.04: is active in, HDA PMID:16823372
- SPOM_SPBC16E9.15: is active in, HDA PMID:16823372; IBA
- mug57: is active in, HDA PMID:16823372
- tfb4: is active in, HDA PMID:16823372
- rrn3: is active in, HDA PMID:16823372
- rps2402: is active in, HDA PMID:16823372
- SPOM_SPBC26H8.13C: is active in, HDA PMID:16823372
- gst2: is active in, HDA PMID:16823372
- pop23: is active in, HDA PMID:16823372; IBA
- SPOM_SPAC5H10.03: is active in, HDA PMID:16823372
- SPOM_SPBP4H10.17C: is active in, HDA PMID:16823372
- SPOM_SPBC28E12.02: is active in, HDA PMID:16823372
- rps101: is active in, HDA PMID:16823372; IBA
- tif307 (translation initiation factor eIF3 core subunit g): is active in, HDA PMID:16823372
- rpl3401: is active in, HDA PMID:16823372
- aim21: is active in, HDA PMID:16823372
- SPOM_SPCC18.03: is active in, HDA PMID:16823372
- arb2: is active in, HDA PMID:16823372
- sxa2: is active in, HDA PMID:16823372
- rav1: is active in, HDA PMID:16823372
- ubc12: is active in, HDA PMID:16823372; IBA
- ank1: is active in, HDA PMID:16823372
- cct2: is active in, HDA PMID:16823372 | located in, IEA
- hsp104: is active in, HDA PMID:16823372; IBA
- abz1: is active in, HDA PMID:16823372
- rho2: is active in, HDA PMID:16823372; IBA
- rpl3801: is active in, HDA PMID:16823372
- lys9: is active in, HDA PMID:16823372
- ppp16: is active in, HDA PMID:16823372
- suc22: is active in, HDA PMID:16823372
- SPOM_SPAC630.07C: is active in, HDA PMID:16823372
- tkt1: is active in, HDA PMID:16823372; IBA
- ski2: is active in, HDA PMID:16823372
- cam1: is active in, HDA PMID:16823372
- uba3: is active in, HDA PMID:16823372
- trm11 (tRNA (guanine-N2-)-methyltransferase catalytic subunit Trm11): is active in, HDA PMID:16823372
- pno1: is active in, HDA PMID:16823372
- but1: is active in, HDA PMID:16823372
- tdh1: is active in, HDA PMID:16823372; IBA
- SPOM_SPCC18B5.05C: is active in, HDA PMID:16823372; IBA
- SPOM_SPBC215.11C: is active in, HDA PMID:16823372
- rad57: is active in, HDA PMID:16823372
- tif1: is active in, HDA PMID:16823372
- naa20: is active in, HDA PMID:16823372
- slt1: is active in, HDA PMID:16823372
- trm734: is active in, HDA PMID:16823372
- php4: is active in, IDA (existence overlaps single-celled organism vegetative growth phase) PMID:25806539
- cbf11: is active in, HDA PMID:16823372
- tps1: is active in, HDA PMID:16823372
- omh5: is active in, HDA PMID:16823372
- atg101: is active in, HDA PMID:16823372
- SPOM_SPBC725.03: is active in, HDA PMID:16823372
- asn2 (asparagine synthase): is active in, HDA PMID:16823372
- kae1: is active in, HDA PMID:16823372
- usp109: is active in, HDA PMID:16823372; IBA
- trm44: is active in, HDA PMID:16823372
- mot2 (CCR4-Not complex subunit Mot2): is active in, HDA PMID:16823372
- pcf3 (CAF assembly factor complex subunit B Pcf3): is active in, HDA PMID:16823372
- rpl1603: is active in, HDA PMID:16823372
- rmt3: is active in, HDA PMID:16823372 | located in, IEA
- fas1: is active in, HDA PMID:16823372
- ntp1: is active in, HDA PMID:16823372
- rpc37: is active in, HDA PMID:16823372
- car1 (arginase Car1): is active in, HDA PMID:16823372; IGI with SGD:S000006032 PMID:7985419; IBA
- rad9: is active in, HDA PMID:16823372
- elf1: is active in, HDA PMID:16823372
- SPOM_SPAC1805.16C: is active in, HDA PMID:16823372; IBA
- SPOM_SPBC1683.02: is active in, HDA PMID:16823372
- pka1 (cAMP-dependent protein kinase catalytic subunit Pka1): is active in, HDA PMID:16823372; IDA PMID:26443240; IBA
- efm6: is active in, HDA PMID:16823372; IBA
- osh3: is active in, HDA PMID:16823372; IBA
- spn2: is active in, HDA PMID:16823372
- SPOM_SPBC21D10.08C (uncharacterized protein): is active in, HDA PMID:16823372
- btb3: is active in, HDA PMID:16823372
- sec26: is active in, HDA PMID:16823372
- SPOM_SPCC191.10: is active in, HDA PMID:16823372
- tfb5: is active in, HDA PMID:16823372
- arp1: is active in, HDA PMID:16823372
- myo2: is active in, IDA (existence overlaps mitotic interphase) PMID:16864655
- gcd1: is active in, HDA PMID:16823372; IBA
- pof8: is active in, HDA PMID:16823372
- aph1: is active in, HDA PMID:16823372
- rhs1: is active in, HDA PMID:16823372
- orc6 (origin recognition complex subunit Orc6): is active in, HDA PMID:16823372
- aps1: is active in, HDA PMID:16823372
- thi20: is active in, HDA PMID:16823372; IBA
- rho1: is active in, HDA PMID:16823372; IBA
- rkr1: is active in, HDA PMID:16823372; IBA | located in, IEA
- mpr1: is active in, HDA PMID:16823372; IDA (existence overlaps cellular response to oxidative stress) PMID:20919928
- SPOM_SPAC4H3.04C: is active in, HDA PMID:16823372
- acp2: is active in, HDA PMID:16823372
- hsp16 (heat shock protein Hsp16): is active in, HDA PMID:16823372
- rpf2: is active in, HDA PMID:16823372
- sdo1 (SBDS family ribosome maturation protein Sdo1): is active in, HDA PMID:16823372
- pmt1: is active in, HDA PMID:16823372
- meu25: is active in, HDA PMID:16823372
- mkh1: is active in, HDA PMID:16823372; IBA
- SPOM_SPAC1039.03: is active in, HDA PMID:16823372
- cnt5: is active in, HDA PMID:16823372; IDA PMID:19076239
- mts4 (proteasome regulatory particle base subunit RPN1): is active in, HDA PMID:16823372
- sup35: is active in, HDA PMID:16823372
- arb1: is active in, HDA PMID:16823372
- mcm6: is active in, HDA PMID:16823372
- par1: is active in, HDA PMID:16823372
- bit61 (Protor homolog, Bit61): is active in, HDA PMID:16823372
- dcr1: is active in, HDA PMID:16823372; IDA (existence overlaps cellular response to heat) PMID:22431512
- sum3: is active in, HDA PMID:16823372
- crm1: is active in, HDA PMID:16823372
- trm12: is active in, HDA PMID:16823372
- hhp1: is active in, HDA PMID:16823372
- rbk1: is active in, HDA PMID:16823372; IBA
- SPOM_SPAC24H6.10C (phospho-2-dehydro-3-deoxyheptonate aldolase): is active in, HDA PMID:16823372
- rit1: is active in, HDA PMID:16823372
- rpl2702: is active in, HDA PMID:16823372
- hom3: is active in, HDA PMID:16823372; IBA
- pph3: is active in, HDA PMID:16823372
- rdi1: is active in, HDA PMID:16823372; IBA
- wis4: is active in, HDA PMID:16823372
- pof14 (F-box protein Pof14): is active in, HDA PMID:16823372
- sce3: is active in, HDA PMID:16823372
- rlp1: is active in, HDA PMID:16823372
- SPOM_SPAC458.02C: is active in, HDA PMID:16823372
- SPOM_SPCC663.15C: is active in, HDA PMID:16823372
- npr3: is active in, HDA PMID:16823372
- tif303: is active in, HDA PMID:16823372
- gap1: is active in, HDA PMID:16823372; IDA PMID:24147005
- pub2: is active in, HDA PMID:16823372
- dot2: is active in, HDA PMID:16823372
- rpc2: is active in, HDA PMID:16823372
- rpl1101: is active in, HDA PMID:16823372
- the4: is active in, HDA PMID:16823372
- cog1: is active in, HDA PMID:16823372
- cds1: is active in, HDA PMID:16823372
- lrs1: is active in, HDA PMID:16823372
- gal1: is active in, HDA PMID:16823372; IBA
- arp9: is active in, HDA PMID:16823372
- csn4: is active in, HDA PMID:16823372
- pac2: is active in, HDA PMID:16823372
- SPOM_SPCC965.09: is active in, HDA PMID:16823372
- rpe1: is active in, HDA PMID:16823372; IBA
- SPOM_SPCC191.05C: is active in, HDA PMID:16823372
- fah1: is active in, HDA PMID:16823372
- SPOM_SPAC869.04: is active in, HDA PMID:16823372
- tco89: is active in, HDA PMID:16823372
- fml1: is active in, HDA PMID:16823372
- plp1: is active in, HDA PMID:16823372
- hxk2: is active in, HDA PMID:16823372; IBA
- vps26 (retromer complex arrestin related endocytic adaptor ubunit Vps26): is active in, HDA PMID:16823372
- sec28: is active in, HDA PMID:16823372
- zuo1 (zuotin): is active in, HDA PMID:16823372; IBA
- SPOM_SPAC521.03: is active in, HDA PMID:16823372
- SPOM_SPAC17C9.11C: is active in, HDA PMID:16823372
- pro3 (delta-1-pyrroline-5-carboxylate reductase): is active in, HDA PMID:16823372
- dsk1: is active in, IDA (existence overlaps mitotic interphase) PMID:16823372
- hem2: is active in, HDA PMID:16823372; IBA
- igo1: is active in, HDA PMID:16823372
- met14: is active in, HDA PMID:16823372
- rrp45 (exosome subunit Rrp45): is active in, HDA PMID:16823372
- hus1: is active in, HDA PMID:16823372
- SPOM_SPAC1F7.11C: is active in, HDA PMID:16823372
- rnh202: is active in, HDA PMID:16823372
- SPOM_SPBC16H5.08C (ATP-binding cassette sub-family F protein): is active in, HDA PMID:16823372
- sdc1: is active in, HDA PMID:16823372
- cdc48: is active in, HDA PMID:16823372; IBA | located in, IEA
- tfx1: is active in, HDA PMID:16823372
- dbp2: is active in, HDA PMID:16823372
- cfr1: is active in, HDA PMID:16823372
- ura5: is active in, HDA PMID:16823372
- ubc4: is active in, HDA PMID:16823372
- cid13: is active in, HDA PMID:16823372
- SPOM_SPBC1778.07: is active in, HDA PMID:16823372; IBA
- pan6: is active in, HDA PMID:16823372; IBA
- wat1: is active in, HDA PMID:16823372
- art1 (arrestin-related substrate adaptor for RhoGEF, Art1): is active in, HDA PMID:16823372
- SPOM_SPBC28F2.05C: is active in, HDA PMID:16823372; IBA
- rli1: is active in, HDA PMID:16823372; IBA
- lea1: is active in, HDA PMID:16823372
- SPOM_SPBC776.06C (Arf3/6 docking factor): is active in, HDA PMID:16823372
- dre4: is active in, HDA PMID:16823372
- pol4: is active in, HDA PMID:16823372
- rrp46: is active in, HDA PMID:16823372
- rpn12: is active in, HDA PMID:16823372
- SPOM_SPAC31A2.10: is active in, HDA PMID:16823372
- gyp7 (GTPase-activating protein Gyp7): is active in, HDA PMID:16823372
- rsm1 (zinc finger C3HC-type containing RNA export factor Rsm1): is active in, HDA PMID:16823372
- ysh1: is active in, HDA PMID:16823372
- mde2: is active in, HDA PMID:16823372
- sfc6: is active in, HDA PMID:16823372
- wdr8 (WD repeat-containing protein): is active in, HDA PMID:16823372
- mug27: is active in, HDA PMID:16823372
- msn5: is active in, HDA PMID:16823372
- SPOM_SPAC1296.01C (phosphoacetylglucosamine mutase): is active in, HDA PMID:16823372
- gua1: is active in, HDA PMID:16823372
- SPOM_SPAC823.09C: is active in, HDA PMID:16823372
- efm2: is active in, HDA PMID:16823372
- alp31: is active in, HDA PMID:16823372
- vms1: is active in, HDA PMID:16823372
- vip1: is active in, HDA PMID:16823372
- gua2: is active in, HDA PMID:16823372; IBA | located in, IEA
- brr2: is active in, HDA PMID:16823372
- hel2: is active in, HDA PMID:16823372
- rps1702: is active in, HDA PMID:16823372 | located in, IEA
- gnd1: is active in, HDA PMID:16823372; IBA
- SPOM_SPAC11D3.01C: is active in, HDA PMID:16823372
- png2: is active in, HDA PMID:16823372
- vma8: is active in, HDA PMID:16823372
- ath1: is active in, HDA PMID:16823372
- psk1: is active in, HDA PMID:16823372
- SPOM_SPACUNK4.15: is active in, HDA PMID:16823372
- SPOM_SPCC16A11.03C (uncharacterized protein): is active in, HDA PMID:16823372
- sec27: is active in, HDA PMID:16823372
- vid27: is active in, HDA PMID:16823372
- fta6: is active in, HDA PMID:16823372
- SPOM_SPCC663.09C: is active in, HDA PMID:16823372
- rpl4302 (60S ribosomal protein eL43): is active in, HDA PMID:16823372
- psl1 (pho85 family cyclin): is active in, HDA PMID:16823372
- nmd5: is active in, HDA PMID:16823372; IBA
- npp106: is active in, HDA PMID:16823372
- pcf2: is active in, HDA PMID:16823372
- urb2 (ribosome biogenesis protein Urb2): is active in, HDA PMID:16823372 | located in, IEA
- rtc3: is active in, HDA PMID:16823372
- eri1: is active in, HDA PMID:16823372; IBA
- hdd1: is active in, HDA PMID:16823372
- gly1: is active in, HDA PMID:16823372; IBA
- SPOM_SPAC926.02: is active in, HDA PMID:16823372
- qtr1: is active in, HDA PMID:16823372
- srp68 (putative signal recognition particle subunit protein): is active in, HDA PMID:16823372
- lsd2: is active in, HDA PMID:16823372
- sey1: is active in, HDA PMID:16823372
- rpl101: is active in, HDA PMID:16823372
- dak1 (dihydroxyacetone kinase Dak1): is active in, HDA PMID:16823372; IBA
- SPOM_SPAC2H10.01: is active in, HDA PMID:16823372
- ssl1: is active in, HDA PMID:16823372
- ppk18: is active in, HDA PMID:16823372
- rpl1201: is active in, HDA PMID:16823372
- ras1: is active in, HDA PMID:16823372
- erg8: is active in, HDA PMID:16823372
- spp41: is active in, HDA PMID:16823372
- fub2: is active in, HDA PMID:16823372
- hca4: is active in, HDA PMID:16823372
- ayr2: is active in, HDA PMID:16823372
- ssd2 (succinate-semialdehyde dehydrogenase): is active in, HDA PMID:16823372
- gir2: is active in, HDA PMID:16823372
- pre4: is active in, HDA PMID:16823372; IBA
- SPOM_SPBC17A3.06: is active in, HDA PMID:16823372
- ulp1: is active in, HDA PMID:16823372
- puf3: is active in, HDA PMID:16823372
- ppk15: is active in, HDA PMID:16823372
- gde1: is active in, HDA PMID:16823372
- ppe1: is active in, HDA PMID:16823372
- rps2201: is active in, HDA PMID:16823372
- fbp1: is active in, HDA PMID:16823372; IBA
- utp5: is active in, HDA PMID:16823372
- ura6: is active in, HDA PMID:16823372
- spk1 (MAP kinase Spk1): is active in, HDA PMID:16823372
- ssz1: is active in, HDA PMID:16823372; IBA
- rpc53: is active in, HDA PMID:16823372
- cuf2: is active in, HDA PMID:16823372
- chz1 (histone chaperone Chz1): is active in, HDA PMID:16823372
- dug1: is active in, HDA PMID:16823372
- mph1 (dual-specificity protein kinase Mph1): is active in, HDA PMID:16823372
- sme1: is active in, HDA PMID:16823372
- aro1: is active in, HDA PMID:16823372
- asa1: is active in, HDA PMID:16823372
- arz1: is active in, HDA PMID:16823372; IBA
- sgt1: is active in, HDA PMID:16823372
- SPOM_SPCC63.06: is active in, HDA PMID:16823372
- smf1: is active in, HDA PMID:16823372
- dma1: is active in, HDA PMID:16823372
- duc2: is active in, HDA PMID:16823372
- cph1: is active in, HDA PMID:16823372
- fps1 (geranyltranstransferase Fps1): is active in, HDA PMID:16823372; IBA
- pgi1: is active in, HDA PMID:16823372; IBA | located in, IEA
- acl1: is active in, HDA PMID:16823372; IBA
- ctu1 (cytosolic thiouridylase subunit Ctu1): located in, ISS
- taf5: is active in, HDA PMID:16823372
- scs22: is active in, HDA PMID:16823372
- rps2602: is active in, HDA PMID:16823372
- atg4: is active in, HDA PMID:16823372
- ofd1: is active in, HDA PMID:16823372
- gid2 (ubiquitin-protein ligase E3): is active in, HDA PMID:16823372
- rpl3201: is active in, HDA PMID:16823372
- rps20: is active in, HDA PMID:16823372
- sgf29: is active in, HDA PMID:16823372
- lsm7: is active in, HDA PMID:16823372
- sip1: is active in, HDA PMID:16823372
- pof13: is active in, HDA PMID:16823372
- duf89: is active in, HDA PMID:16823372
- rrn10: is active in, HDA PMID:16823372
- ptf1: is active in, HDA PMID:16823372
- nrk1: is active in, HDA PMID:16823372
- tup12: is active in, HDA PMID:16823372
- SPOM_SPAC1687.14C: is active in, HDA PMID:16823372
- egd2: is active in, HDA PMID:16823372
- dre2: is active in, HDA PMID:16823372
- zds1: is active in, HDA PMID:16823372
- cca2: is active in, HDA PMID:16823372; EXP PMID:30528393
- elp5 (elongator complex subunit Elp5): is active in, HDA PMID:16823372; IBA
- rps403 (40S ribosomal protein eS4): is active in, HDA PMID:16823372
- pre5: is active in, HDA PMID:16823372
- sec10: is active in, HDA PMID:16823372
- rps13: is active in, HDA PMID:16823372
- spn4: is active in, HDA PMID:16823372
- SPOM_SPBC3E7.07C: is active in, HDA PMID:16823372
- SPOM_SPCC1020.07: is active in, HDA PMID:16823372
- pup2: is active in, HDA PMID:16823372
- ser1 (phosphoserine aminotransferase): is active in, HDA PMID:16823372
- mek1: is active in, HDA PMID:16823372
- SPOM_SPBC215.01: is active in, HDA PMID:16823372
- vps5: is active in, HDA PMID:16823372
- cdc25: is active in, HDA PMID:16823372; IDA (existence overlaps cellular response to osmotic stress) PMID:18272791
- tbc13: is active in, HDA PMID:16823372
- fmn1: is active in, HDA PMID:16823372
- lvs1: is active in, HDA PMID:16823372
- SPOM_SPAC1B3.08: is active in, HDA PMID:16823372
- rps401: is active in, HDA PMID:16823372
- idn1: is active in, HDA PMID:16823372
- bud32: is active in, HDA PMID:16823372; IBA
- spo12: is active in, HDA PMID:16823372
- mpg1: is active in, HDA PMID:16823372
- SPOM_SPAC869.01: is active in, HDA PMID:16823372
- lsm4: is active in, HDA PMID:16823372
- dad2: is active in, HDA PMID:16823372
- ubp7: is active in, HDA PMID:16823372; IBA
- cut3: is active in, HDA PMID:16823372
- chl1 (ATP-dependent DNA helicase Chl1): is active in, HDA PMID:16823372
- SPOM_SPBP8B7.31: is active in, HDA PMID:16823372
- SPOM_SPAC7D4.05: is active in, HDA PMID:16823372
- uga1: is active in, HDA PMID:16823372
- ala1: is active in, HDA PMID:16823372
- klp6: is active in, HDA PMID:16823372 | located in, TAS
- rpb3: is active in, HDA PMID:16823372
- uvi31: is active in, HDA PMID:16823372
- SPOM_SPAC1F7.10: is active in, HDA PMID:16823372
- rps902: is active in, HDA PMID:16823372
- SPOM_SPAC11D3.15: is active in, HDA PMID:16823372; IBA
- wdr83: is active in, HDA PMID:16823372
- car2: is active in, HDA PMID:16823372
- arc3: is active in, HDA PMID:16823372
- ibp1: is active in, HDA PMID:16823372
- ptk1: is active in, HDA PMID:16823372; IBA
- SPOM_SPAC186.07C: is active in, HDA PMID:16823372
- cid11: is active in, HDA PMID:16823372
- SPOM_SPBC115.03: is active in, HDA PMID:16823372
- gsa1: is active in, HDA PMID:16823372; IBA
- nmd3: is active in, HDA PMID:16823372
- reg1: is active in, HDA PMID:16823372
- SPOM_SPAC1002.07C: is active in, HDA PMID:16823372 | located in, IEA
- cut6: is active in, HDA PMID:16823372
- SPOM_SPBC19G7.18C: is active in, HDA PMID:16823372
- elp1: is active in, HDA PMID:16823372; IBA
- nup186: is active in, HDA PMID:16823372
- tho7: is active in, HDA PMID:16823372
- thi4: is active in, HDA PMID:16823372; IBA
- qng1: is active in, HDA PMID:16823372
- swd1: is active in, HDA PMID:16823372
- aro7: is active in, HDA PMID:16823372
- ngl1: is active in, HDA PMID:16823372
- tps2: is active in, HDA PMID:16823372
- nmt1: is active in, HDA PMID:16823372
- rpl3602: is active in, HDA PMID:16823372
- csl4: is active in, HDA PMID:16823372
- rpl6: is active in, HDA PMID:16823372
- ure2: is active in, HDA PMID:16823372 | located in, IEA
- uba1: is active in, HDA PMID:16823372
- asp1: is active in, HDA PMID:16823372; IBA
- SPOM_SPCC4B3.06C: is active in, HDA PMID:16823372; IBA
- pch1 (P-TEFB-associated cyclin T Pch1): is active in, HDA PMID:16823372
- ksp1: is active in, HDA PMID:16823372
- utp21: is active in, HDA PMID:16823372
- rhp23: is active in, HDA PMID:16823372; IBA
- SPOM_SPAP32A8.02: is active in, HDA PMID:16823372; IBA
- crt10: is active in, HDA PMID:16823372
- rpl803: is active in, HDA PMID:16823372
- ptc1: is active in, HDA PMID:16823372
- stb3: is active in, HDA PMID:16823372
- SPOM_SPCC1020.13C: is active in, HDA PMID:16823372
- ssp2: is active in, HDA PMID:16823372
- SPOM_SPBC16C6.01C: is active in, HDA PMID:16823372; IBA
- rvb1: is active in, HDA PMID:16823372
- cog6: is active in, HDA PMID:16823372
- ptf2: is active in, HDA PMID:16823372
- pbi2: is active in, HDA PMID:16823372; IBA
- rrp43: is active in, HDA PMID:16823372
- pex7: is active in, HDA PMID:16823372; IBA | located in, IEA
- rpc17: is active in, HDA PMID:16823372
- SPOM_SPAC227.17C: is active in, HDA PMID:16823372
- SPOM_SPBC14F5.10C: is active in, ISS
- rlc1: is active in, HDA PMID:16823372
- kap104: is active in, HDA PMID:16823372
- mis14: is active in, HDA PMID:16823372
- sec74: is active in, HDA PMID:16823372
- osm1: is active in, HDA PMID:16823372
- pap1: is active in, HDA PMID:16823372
- pib1: is active in, HDA PMID:16823372
- opi10: is active in, HDA PMID:16823372; IBA
- mpi1: is active in, HDA PMID:16823372; IBA
- rpn501: is active in, HDA PMID:16823372
- SPOM_SPAC1F12.10C: is active in, HDA PMID:16823372
- ask1: is active in, HDA PMID:16823372
- mug14: is active in, HDA PMID:16823372
- iss9 (nuclear export factor): is active in, HDA PMID:16823372
- SPOM_SPACUNK4.09: is active in, HDA PMID:16823372
- SPOM_SPAC3A11.11C: is active in, HDA PMID:16823372
- mxr2: is active in, HDA PMID:16823372
- pof9: is active in, HDA PMID:16823372
- mms19: is active in, HDA PMID:16823372
- cao1: is active in, HDA PMID:16823372
- SPOM_SPBC557.02C: is active in, HDA PMID:16823372
- taf7 (transcription factor TFIID complex subunit Taf7): is active in, HDA PMID:16823372
- tsn1: is active in, HDA PMID:16823372
- tho5: is active in, HDA PMID:16823372
- rpl29: is active in, HDA PMID:16823372
- SPOM_SPAC11D3.02C (ELLA family acetyltransferase): is active in, HDA PMID:16823372
- rps21: is active in, HDA PMID:16823372
- spa1 (ornithine decarboxylase antizyme spa1): is active in, NAS
- scd2: is active in, HDA PMID:16823372
- gfa1: is active in, HDA PMID:16823372
- SPOM_SPBP19A11.07C: is active in, HDA PMID:16823372; IBA
- ypa1: is active in, HDA PMID:16823372
- not3: is active in, HDA PMID:16823372
- csn2: is active in, HDA PMID:16823372
- egt2: is active in, HDA PMID:16823372
- urb1: is active in, HDA PMID:16823372
- sap61: is active in, HDA PMID:16823372
- SPOM_SPBPB2B2.08: is active in, HDA PMID:16823372
- usp107: is active in, HDA PMID:16823372
- cbs2: is active in, HDA PMID:16823372
- dcn1: is active in, HDA PMID:16823372
- aes1: is active in, HDA PMID:16823372
- his2: is active in, HDA PMID:16823372
- pex19: is active in, HDA PMID:16823372 | located in, IEA
- ria1: is active in, HDA PMID:16823372; IBA
- met7: is active in, HDA PMID:16823372; IBA
- rid1: is active in, HDA PMID:16823372
- dak2 (dihydroxyacetone kinase Dak2): is active in, HDA PMID:16823372; IBA
- efm4: is active in, HDA PMID:16823372
- mae2: is active in, HDA PMID:16823372
- nas2: is active in, HDA PMID:16823372; IBA
- dad1: is active in, HDA PMID:16823372
- ppb1: is active in, HDA PMID:16823372
- his1: is active in, HDA PMID:16823372
- mcs6: is active in, HDA PMID:16823372
- git11: is active in, IPI with git5 PMID:11238401
- syo2: is active in, HDA PMID:16823372
- rpl42: is active in, HDA PMID:16823372
- whi2: is active in, HDA PMID:16823372
- pac3: is active in, HDA PMID:16823372
- met3: is active in, HDA PMID:16823372
- mug56: is active in, HDA PMID:16823372
- pep3: is active in, HDA PMID:16823372
- rqt2: is active in, HDA PMID:16823372; IBA
- set5: is active in, HDA PMID:16823372
- pan3: is active in, HDA PMID:16823372
- hem14: is active in, HDA PMID:16823372
- rps901: is active in, HDA PMID:16823372
- mug35: is active in, HDA PMID:16823372
- SPOM_SPAC8E11.04C: is active in, HDA PMID:16823372; IBA
- SPOM_SPAC3H5.11: is active in, HDA PMID:16823372
- inp53: is active in, HDA PMID:16823372
- asr1: is active in, HDA PMID:16823372
- SPOM_SPBC20F10.02C: is active in, HDA PMID:16823372; IBA
- rad15 (transcription factor TFIIH complex subunit Rad15): is active in, HDA PMID:16823372
- eno101: is active in, HDA PMID:16823372
- pob3: is active in, HDA PMID:16823372
- SPOM_SPBC1604.16C: is active in, HDA PMID:16823372
- meu13 (TBPIP family protein): is active in, HDA PMID:16823372
- rpp102: is active in, HDA PMID:16823372
- gus1: is active in, HDA PMID:16823372; IBA
- rpl3802: is active in, HDA PMID:16823372
- pku80: is active in, HDA PMID:16823372
- rad31: is active in, HDA PMID:16823372
- spt3: is active in, HDA PMID:16823372
- SPOM_SPAC16E8.13: is active in, HDA PMID:16823372
- myo51: is active in, HDA PMID:16823372
- sam1: is active in, HDA PMID:16823372; IBA
- srs1: is active in, HDA PMID:16823372; IBA | located in, IEA
- mhf2: is active in, HDA PMID:16823372
- SPOM_SPAC11D3.16C: is active in, HDA PMID:16823372
- spi1: is active in, HDA PMID:16823372
- pus9: is active in, HDA PMID:16823372
- hxk1: is active in, HDA PMID:16823372; IBA
- SPOM_SPAC22G7.03: is active in, HDA PMID:16823372
- fap1: is active in, HDA PMID:16823372
- swc3 (Swr1 complex histone chaperone module subunit Swc3): is active in, HDA PMID:16823372
- rsc58: is active in, HDA PMID:16823372
- pxp2: is active in, HDA PMID:16823372 | located in, IEA
- ssr4: is active in, HDA PMID:16823372
- rps601: is active in, HDA PMID:16823372
- SPOM_SPCC569.07: is active in, HDA PMID:16823372
- cpn1: is active in, HDA PMID:16823372
- srp101: is active in, HDA PMID:16823372
- mug177 (protein mug177): is active in, HDA PMID:16823372
- nif1: is active in, HDA PMID:16823372
- orb6: is active in, HDA PMID:16823372
- pgm2 (phosphoglucomutase): is active in, HDA PMID:16823372
- mrs6 (Rab geranylgeranyltransferase escort protein): is active in, HDA PMID:16823372; IBA
- rpl1601: is active in, HDA PMID:16823372
- pcs2: is active in, HDA PMID:16823372
- fsh2: is active in, HDA PMID:16823372
- SPOM_SPCC663.08C: is active in, HDA PMID:16823372
- rps7: is active in, HDA PMID:16823372
- dss1: is active in, HDA PMID:16823372; IDA PMID:30355493
- trm141: is active in, HDA PMID:16823372
- spt20: is active in, HDA PMID:16823372
- hsp3105: is active in, HDA PMID:16823372
- rpn6: is active in, HDA PMID:16823372
- tif225: is active in, HDA PMID:16823372 | located in, IEA
- ham1: is active in, HDA PMID:16823372; IBA
- dna2: is active in, HDA PMID:16823372
- aly3 (arrestin-related substrate adaptor Aly3): is active in, HDA PMID:16823372; IBA
